# PRKAR2A

Organism: Homo sapiens
Source: miEAA, NPInter mature

microRNAs (31):
hsa-miR-3125 hsa-miR-582-3p hsa-miR-181a-3p hsa-miR-3168 hsa-miR-15a-3p hsa-miR-299-3p hsa-miR-922 hsa-miR-139-3p hsa-miR-3173-3p hsa-miR-181c-3p hsa-miR-1303 hsa-miR-497-3p hsa-miR-4262 hsa-miR-589-3p hsa-miR-424-3p hsa-miR-6838-5p hsa-miR-544a hsa-miR-4329 hsa-miR-195-3p hsa-miR-182-3p hsa-miR-181d-5p hsa-miR-10a-3p hsa-miR-15b-3p hsa-miR-10b-3p hsa-miR-31-3p
hsa-miR-504-5p hsa-miR-769-3p hsa-miR-146a-3p hsa-miR-181b-5p hsa-miR-146b-3p hsa-miR-16-1-3p
